# Serum Sickness

Organism: Homo sapiens
Source: DisGeNET, all sources
Class: Disease or Syndrome

Score 0.3 or more (1):
ALB

Score below 0.1, mostly text-mined (8):
MS4A1, CR1, CSN1S1, FN1, CFH, THY1, KRT20, CCDC62

UMLS: C0036830
